microRNA set: mir-1193
Species: Homo sapiens
Database: miEAA, miRBase Family precursor

microRNAs (1):
hsa-mir-1193
